histone H3K4me/H3K4me2/H3K4me3 demethylase activity
Candida parapsilosis CDC317, Gene Ontology annotations

Catalysis of the removal of a methyl group from a tri, a di or a monomethyl-lysine residue at position 4 of the histone H3 protein. This is a dioxygenase reaction that is dependent on Fe(II) and 2-oxoglutarate.

Identifier: GO:0034647
Synonyms: histone demethylase activity (H3-K4-me3 specific); histone demethylase activity (H3-trimethyl-K4 specific); histone H3-tri/di/monomethyl-lysine-4 demethylase activity
Parent terms: is a 2-oxoglutarate-dependent dioxygenase activity; is a histone H3K4 demethylase activity
Aspect: molecular function
Evidence codes: IEA electronic annotation

Genes annotated directly (1):
- CPAR2_402210 (histone demethylase): enables, IEA
